Abnormality of the genital system
Homo sapiens, DisGeNET, all sources

UMLS: C0744356
Class: Finding

Score 0.3 or more (3):
- CDH2 (cadherin 2)
- LSS (lanosterol synthase)
- MAB21L1 (mab-21 like 1)

Score 0.1 to 0.3 (33):
- ETFA (electron transfer flavoprotein subunit alpha)
- ETFB (electron transfer flavoprotein subunit beta)
- ETFDH (electron transfer flavoprotein dehydrogenase)
- FOXE3 (forkhead box E3)
- GATA1 (GATA binding protein 1)
- RAD21 (RAD21 cohesin complex component)
- RPL5 (ribosomal protein L5)
- RPL11 (ribosomal protein L11)
- RPL15 (ribosomal protein L15)
- RPL18 (ribosomal protein L18)
- RPL26 (ribosomal protein L26)
- RPL27 (ribosomal protein L27)
- RPL35A (ribosomal protein L35a)
- RPS7 (ribosomal protein S7)
- RPS10 (ribosomal protein S10)
- RPS15A (ribosomal protein S15a)
- RPS17 (ribosomal protein S17)
- RPS19 (ribosomal protein S19)
- RPS24 (ribosomal protein S24)
- RPS26 (ribosomal protein S26)
- RPS27 (ribosomal protein S27)
- RPS28 (ribosomal protein S28)
- RPS29 (ribosomal protein S29)
- SOX5 (SRY-box transcription factor 5)
- HUWE1 (HECT, UBA and WWE domain containing E3 ubiquitin protein ligase 1)
- RPL35 (ribosomal protein L35)
- BICD2 (BICD cargo adaptor 2)
- ADA2 (adenosine deaminase 2)
- ALX4 (ALX homeobox 4)
- ALG12 (ALG12 alpha-1,6-mannosyltransferase)
- UTP23 (UTP23 small subunit processome component)
- TSR2 (TSR2 ribosome maturation factor)
- NLRP3 (NLR family pyrin domain containing 3)
